# mitochondrion localization

Organism: Canis lupus familiaris
Source: Gene Ontology annotations
Aspect: biological process
Evidence codes: IBA biological aspect of ancestor; IEA electronic annotation

Any process in which a mitochondrion or mitochondria are transported to, and/or maintained in, a specific location within the cell.

Genes annotated directly (2):
- MFN2 (mitofusin 2): involved in, IBA; IEA
- MFN1 (mitofusin 1): involved in, IBA; IEA

Genes annotated directly: involved in, IEA (4):
- PLEC (plectin)
- LRRK2 (leucine rich repeat kinase 2)
- PLIN5 (perilipin 5)
- HDAC6 (histone deacetylase 6)

Further genes annotated to more specific terms (25):
- KIFBP (kinesin family binding protein)
- SYBU (syntabulin)
- TRAK2 (trafficking kinesin protein 2)
- ACTR10 (actin related protein 10)
- ARMC10 (armadillo repeat containing 10)
- HSBP1 (heat shock factor binding protein 1)
- TRAK1 (trafficking kinesin protein 1)
- HAP1 (huntingtin associated protein 1)
- ARMCX2 (armadillo repeat containing X-linked 2)
- RHOT1 (ras homolog family member T1)
- EPCIP (exosomal polycystin 1 interacting protein)
- OPA1 (OPA1 mitochondrial dynamin like GTPase)
- LOC119868890 (dynamin-1-like protein)
- MTM1 (myotubularin 1)
- HIF1A (hypoxia inducible factor 1 subunit alpha)
- DNM1L (dynamin 1 like)
- NEFL (neurofilament light chain)
- ARMCX6 (armadillo repeat containing X-linked 6)
- ARMCX1 (armadillo repeat containing X-linked 1)
- ARMC1 (armadillo repeat containing 1)
- CLUH (clustered mitochondria homolog)
- ARMCX3 (armadillo repeat containing X-linked 3)
- MYO19 (myosin XIX)
- KIF5B (kinesin family member 5B)
- MSTO1 (misato mitochondrial distribution and morphology regulator 1)

Identifier: GO:0051646
Synonyms: establishment and maintenance of mitochondria localization; establishment and maintenance of mitochondrion localization; localization of mitochondria; localization of mitochondrion; mitochondria localization; mitochondrial localization
Parent terms: is a organelle localization
Child terms with annotated genes: mitochondrion distribution (12); establishment of mitochondrion localization (19)
